Virus-Host PPI P-HIPSTer 2020
Organism: Homo sapiens
Source: Enrichr
Each entry lists human proteins that interact, or are predicted to interact, with a virus or viral protein.

APP, PKM, AHCY, SRC, STAT1, STAT3, BRCA1, GRB2 (Vaccinia virus putative monoglyceride lipase (gene: K6L))
YWHAG, YWHAE, YWHAB, YWHAQ, SFN, YWHAZ, YWHAH (Vaccinia virus DNA-binding virion core protein (gene: L4R))
YWHAG, YWHAE, YWHAB, YWHAQ, SFN, YWHAZ, YWHAH (Vaccinia virus hypothetical protein (gene: E2L))
YWHAG, YWHAE, YWHAB, YWHAQ, SFN, YWHAZ, YWHAH (Vaccinia virus poxvirus myristoylprotein (gene: G9R))
SRC, GSK3B, STAT1, STAT3, CDK2, BRCA1, GRB2, EGFR (Vaccinia virus IL-18 binding protein)
YWHAE, YWHAQ, ATM, GRB2, YWHAZ (Vaccinia virus NTPase (gene: D5R))
YWHAG, YWHAE, YWHAB, YWHAQ, SFN, YWHAZ, YWHAH (Vaccinia virus IMV membrane protein (gene: A9L))
SRC, STAT1, BAG3, PDCD11, STAT3, GRB2 (Vaccinia virus interferon resistance protein (gene: K3L))
DTYMK, BAG3, STAT3, CMPK2, YWHAZ (Vaccinia virus thymidylate kinase (gene: A48R))
YWHAG, YWHAE, YWHAB, YWHAQ, SFN, YWHAZ, YWHAH (Vaccinia virus Ankara 10.6k virion membrane protein)
DTYMK, BAG3, STAT3, CMPK2, YWHAZ (Vaccinia virus Ankara thymidylate kinase)
YWHAG, YWHAE, YWHAB, YWHAQ, SFN, YWHAZ, YWHAH (Vaccinia virus Ankara RhoA signalling inhibitor)
YWHAG, YWHAE, YWHAB, YWHAQ, SFN, YWHAZ, YWHAH (Vaccinia virus Ankara 20k virion core protein.)
PCNA, POLR3A, POLR2J2, POLR2J, POLR2L (Vaccinia virus Ankara RNA polymerase subunit rpo132)
SRC, STAT1, STAT3, ARHGEF4, BRCA1, GRB2 (Vaccinia virus Ankara serine proteinase inhibitor / SPI-2 f1)
YWHAG, YWHAE, YWHAB, YWHAQ, SFN, YWHAZ, YWHAH (Vaccinia virus Ankara ssDNA/ssRNA binding protein)
YWHAE, YWHAQ, ATM, GRB2, YWHAZ (Vaccinia virus Ankara DNA-dependent ATPase)
APP, PKM, AHCY, SRC, STAT1, STAT3, BRCA1, GRB2 (Vaccinia virus Ankara putative monoglyceride lipase f1)
SRC, STAT1, STAT3, BRCA1, GRB2 (Vaccinia virus Ankara Interleukin-18-binding protein)
YWHAG, YWHAE, YWHAB, YWHAQ, SFN, YWHAZ, YWHAH (Vaccinia virus Ankara ssDNA-binding phosphoprotein)
YWHAG, YWHAE, YWHAB, YWHAQ, SFN, YWHAZ, YWHAH (Vaccinia virus Ankara 36.1k non-structural morphogenesis protein)
CD2AP, SRC, STAT1, BAG3, PDCD11, STAT3, GRB2 (Vaccinia virus Ankara eIF2-a-like PKR inhibitor)
YWHAG, RB1, YWHAE, YWHAB, YWHAQ, SFN, YWHAZ, YWHAH (Vaccinia virus Ankara large subunit of mRNA capping enzyme)
SRC, DDX3X, STAT1, STAT3, EP300, GRB2 (Vaccinia virus Ankara 17.5k hypothetical protein)
PAICS, SRC, VCP, STAT3, EP300, PSMD4, ATM, GRB2 (Vaccinia virus Ankara guanylate kinase fragment)
YWHAG, YWHAE, YWHAB, YWHAQ, SFN, YWHAZ, YWHAH (Vaccinia virus Ankara 38.8k myristylprotein)
YWHAG, YWHAE, YWHAB, YWHAQ, SFN, YWHAZ, YWHAH (Variola virus hypothetical protein (gene: A11R))
YWHAG, YWHAE, YWHAB, YWHAQ, SFN, YWHAZ, YWHAH (Variola virus hypothetical protein (gene: F1R))
SRC, STAT1, BAG3, PDCD11, STAT3, ATM, GRB2 (Variola virus interferon resistance protein (gene: C3L))
APP, SERPINB12, ITGA4, MSN, COPB1, TRIM28, GRB2, EZR (Variola virus hypothetical protein (gene: B13R))
YWHAG, YWHAE, YWHAB, YWHAQ, SFN, YWHAZ, YWHAH (Variola virus hypothetical protein (gene: E2L))
YWHAE, STAT1, CTNNB1, YWHAQ, ATM, BRCA1, GRB2, YWHAZ (Variola virus hypothetical protein (gene: F5R))
YWHAG, YWHAE, YWHAB, YWHAQ, SFN, YWHAZ, YWHAH (Variola virus DNA-binding phosphoprotein (gene: K3L))
YWHAG, YWHAE, YWHAB, YWHAQ, SFN, YWHAZ, YWHAH (Variola virus DNA-binding virion core protein (gene: M4R))
APP, SRC, DDX3X, STAT1, STAT3, EP300, GRB2 (Variola virus unchracterized protein (gene: C4R))
PCNA, POLR3A, POLR2J2, POLR2J, POLR2L (Variola virus hypothetical protein (gene: A24R))
DTYMK, BAG3, STAT3, CMPK2, YWHAZ (Variola virus hypothetical protein (gene: J2R))
YWHAG, YWHAE, YWHAB, YWHAQ, SFN, YWHAZ, YWHAH (Variola virus hypothetical protein (gene: B26R))
SRC, STAT1, STAT3, BRCA1, GRB2 (Variola virus IL-18 binding protein (gene: D5L))
YWHAG, YWHAE, YWHAB, YWHAQ, SFN, YWHAZ, YWHAH (Variola virus poxvirus myristoylprotein (gene: H9R))
